RGS14 (Homo sapiens): relations recorded in curated interaction databases

RGS14 interacts with APP (BioGRID) [PMID 21832049]; CUL4B (BioGRID) [PMID 30945288]; GNA11 (BioGRID) [PMID 17603074]; GNAI1 (IntAct/BioGRID/HPRD) [PMID 11387333, 11976690, 19899154, 21988832, 26186194, 28514442 and 1 more]; GNAI2 (BioGRID/HPRD) [PMID 11387333]; GNAI3 (IntAct/BioGRID/HPRD) [PMID 11387333, 21988832, 26186194, 28514442, 32296183, 33961781]; GNAO1 (HPRD) [PMID 10926822]; HRAS (IntAct/DIP) [PMID 24441586]; NFKB1 (IntAct/BioGRID) [PMID 21988832]; NUDCD2 (BioGRID) [PMID 32665550]; POT1 (IntAct/BioGRID) [PMID 21044950]; PRKACA (HPRD) [PMID 12534294]; RAP1A (BioGRID/HPRD) [PMID 10926822]; RAP2A (BioGRID/HPRD) [PMID 10926822]; RND1 (BioGRID) [PMID 22807448]; RND2 (BioGRID) [PMID 22807448]; RND3 (BioGRID) [PMID 22807448]; TINF2 (IntAct/BioGRID) [PMID 21044950]; TRAF2 (IntAct/BioGRID/HPRD) [PMID 16189514]; VIPR2 (IntAct/BioGRID) [PMID 28298427]; WAS (BioGRID) [PMID 21988832]; XPO1 (BioGRID) [PMID 21988832].